Factor: MBD4 (methyl-CpG binding domain 4, DNA glycosylase) (part 1 of 11)
Species: Homo sapiens
Database: GTRD 20.06
Method: at least one ChIP-seq meta-cluster of the factor in the promoter, -1000 to +100 bp from the transcription start site

Bound genes (31874):
ENSG00000224467 RABL2A NRG1 NDUFV1 MIR31HG ENSG00000283234 ENSG00000278586 PPIF ETHE1 ENSG00000257159 AADAT AC116312.1 HS3ST3B1 ENSG00000215765 ENSG00000259498 ENSG00000257303 POLQ MBOAT2 DNAH6 DDHD1-DT RPL21P10 AC239799.1 LINC01565 KIFC3 LINC02361
RALA ENSG00000227011 CRYGS DPH1 SMPD3 TRIM11-AS1 ACER3 ATP5F1D ENSG00000264668 GPR35 ENSG00000259589 ENSG00000279568 ENSG00000260526 TRPM4 CALM2P4 ANTXR2 AKR1C1 CGAS ENSG00000270670 MIR3664 BORCS5 AC073046.1 LINC02679 TARBP2 MINDY2-DT
HRAS RNU7-25P ENSG00000250666 RPS6P10 CATSPERG NOS2P4 PPIAP46 PSG11 AGBL2 CCSER1 LOC100422497 C11orf21 MYO10 AL021707.7 FGFRL1 AP3B2 AC025257.1 GPR156 AF213884.3 ENSG00000229715 RPS17 GTPBP3 ENSG00000251450 PLPP3 ENSG00000215110
SNORA36B CBLL1 LRRC4C CFAP300 ZNF829 SPCS2P1 WASHC2C AL645941.3 ANKRD13C-DT SCARNA2 ZNF273 IGKV2D-40 CWC22 RUNDC3B TNIP3 COPS2 JPH4 RPL21P98 MIR6796 LINC01429 GRTP1-AS1 FBXO11 PRR12 AC110760.1 TSPYL2
KRTAP25-1 CBLN3 CFLAR PPL AOC1 DYNC1H1 C13orf46 ENSG00000229989 SPATA46 RPL7A SPNS1 ENSG00000280139 HSPA6 ENSG00000270750 CPB2-AS1 CERK FANCM ENSG00000231822 BRD7P2 RNU6-365P NKAIN2 ENSG00000228327 ARMC10 EPCAM ZNF236-DT
H2BC16P AC010776.3 HSD17B14 MTUS1-DT ENSG00000252409 ENSG00000280429 VAC14-AS1 ENSG00000232702 PWWP3B IL10RB MXRA7 TEDC1 MYH13 TGFBI AC092535.4 CFAP410 AKAP3 ENSG00000261553 ENSG00000272277 DOC2A AC018521.3 ENSG00000264070 MIR4491 COX7B2 CSRNP1
NOMO3 RNA5SP184 MIR6737 AP001172.2 MMP24OS AC005841.1 AC092117.1 TNRC6C-AS1 ENSG00000279288 SERINC2 TTC39C LOC105372738 ENSG00000278977 DENND3 CASC3 PKD1L3 LOC105372266 AL354813.1 RN7SKP279 EMC10 RAB14 XPO4 ENSG00000273812 RUSF1-DT IGF2BP3
ENSG00000235422 LRATD1 ZBBX MIR4452 MIR5695 SCARNA5 AC023510.1 ETNK1 ENSG00000222448 ENSG00000213579 AC025280.1 EOMES OAZ1 NTMT1 CLCA2 ENSG00000233183 ATL1 NAIF1 ZNF555 POLR1H AL445490.1 BAZ2B PPP6R1 LINC01480 AC068418.2
PCSK6-AS1 PROCR SRI-AS1 OR2A20P SMARCA2 ENSG00000270204 AC093726.1 EEF1B2P5 RNU6-1264P PARLP2 LOC100128079 ENSG00000270504 RPS6KL1 ENSG00000219150 PTPRD-AS1 ENSG00000174680 CYCSP55 AC005906.2 MIR548AJ1 ENSG00000249112 TUBB3 PGM2L1 ENSG00000237379 LOC124903590 ENSG00000229782
RPL19P7 PXMP2 LOC124904983 CISH TUBAP14 MIR4796 IMPG1 ENSG00000254673 ENSG00000206549 ENSG00000276019 RNY4P30 LOC124900257 AC016257.1 MIR3194 SUPT6H AC087518.1 SMUG1 FGD5P1 GLDN GLIPR2 RPL4 MYO18B PDE6B KBTBD6 ENSG00000229747
ENSG00000236107 ENSG00000224968 SLC25A32 ENSG00000273732 ENSG00000267706 ENSG00000225511 RPL31P13 AC019349.1 NANOG FAM87B LOC124904972 SPOCK2 MMADHC-DT RN7SL143P TMPRSS12 ZNF736 STK38L LILRA5 PRKCD MIGA2 MIR148A ABTB1 LINC01090 B3GAT1 TRIM27
SGK1 FRK TBX3 ZNF8-ERVK3-1 PPFIBP1 HACL1 AL592301.1 AL592494.1 ZNF18 ALDH18A1 GPR37 CD7 RS1 AC020661.4 RPL28P2 MRPL30 HAO1 JAK3 INO80B-WBP1 TRMT11 ENSG00000258469 ENSG00000256292 ENSG00000272502 ARL15 CHD4
PYCARD-AS1 RSPH1 EML5 LOC101927839 ZNF624 MIR1251 ENSG00000206828 ENSG00000223402 AC005746.2 TMEM154 ENSG00000283253 ARHGEF25 HOXB-AS3 ATP6V0D1 ENSG00000268173 LOC100421116 ENSG00000261437 LINC03065 PMS1 GSTA9P IQCF4P SH3GLB1 AC022034.4 CUL1 TMEM105
ENSG00000266604 FSTL1 EEF1A1P23 TNKS IBA57 ENSG00000283156 BNIP3P11 ENSG00000214369 LGMN KBTBD4 ENSG00000228695 AC097491.1 BAZ2B-AS1 ENSG00000254119 NREP-AS1 AC087289.5 LRRC34P2 ENSG00000277324 RNA5SP327 LL22NC01-81G9.3 AC104640.1 RBM39 RDX RPL21P86 AP001619.2
MIR6821 RAB4A-AS1 LOC283038 PHKA2 OR2AQ1P CSRNP3 ADPRS AC090260.1 CPD AL353681.1 ENTREP2 EP300-AS1 DGCR10 RASA2 NDUFA6 MRPS28 RN7SL378P ENSG00000241473 GSPT2 AC010325.2 AGPS ADGRA2 KRT18 ENSG00000277544 AC104985.1
TFPI2 PITPNB AC084125.3 ACTR10 RCAN2-DT RNF157 AL078599.2 ENSG00000235181 RPS29 SLC22A5 SNRPA DNASE1L1 ENSG00000225803 LINC00635 AC126768.1 SORBS2 LINC00208 PANK4 PEAR1 ENSG00000271077 BCLAF3 GAK PIGO-AS1 MIR182 ANKRD40
SCYL2P1 SNORD67 LINC02118 AC048341.2 AC244517.12 SMIM26 KMT2C PCDHB4 ENSG00000204403 ENSG00000220378 DISP2 DENND2A FAM149A PHLDA1 MIR3143 DNAAF6 CAMKK2 XIAPP3 SLC44A4 GLB1 RPL23AP16 AL161757.2 H3P25 RNU1-114P MZF1
SHLD1 ANTKMT ADH6 DPP10 MNT VESTAR LINC02305 AC092807.2 PPP2R2A LINC01503 MRPS25 FLJ38576 RNU6-119P GJC1 ENSG00000280043 PCDHGA10 AL034374.1 GNB1 ENSG00000265352 UBE2Q2 BGN ENSG00000257379 AP000808.1 AC084117.1 RPL7P4
ENSG00000273062 HINT1 VPS25 DUS3L TIGD2 ENSG00000280331 CPLANE2 IZUMO1R ENSG00000279767 ACTA2-AS1 MIR4725 C10orf88 ENSG00000274381 SCAF11 MICU2 SLC25A22 ADAMTS20 ENSG00000223986 ENSG00000254246 FKBP1A AC104984.2 AP3M1 ENSG00000144785 HDLBP AJ239318.1
MIR549A ANKRD42 LCMT1-AS1 ZC2HC1A PALLD MVP RNVU1-3 MIR3912 MYL4 AC007686.3 PHF2 PRORP LOC107983981 ENSG00000266932 KRTAP20-3 DAG1 LINC02537 LOC105374943 ENSG00000255560 CLCN1 FCRLB ZNF354B ENSG00000258746 GPSM2 RECQL4
KRT18P59 ENSG00000216621 RNU6-92P ZNF706 LOC101927822 ENSG00000255347 MICOS10-DT LINC01276 SNX5 TTC4 TRIM65 MT1A MIR6752 ENSG00000241913 ENSG00000250331 RBBP9 ENSG00000236278 IMPDH1 ENSG00000283580 ENSG00000278077 NUDT4 IRF4 MRPS18A SELENOO PAPLN
ALKBH7 ENSG00000240040 PTPRCAP KLHDC3 AC073263.2 TMEM109 ERV3-1 TSSC2 LINC01227 TMEM26-AS1 ENSG00000279248 HDAC5 NEK6 ABLIM1 NXPE3 ENSG00000237990 GEMIN6 NRG3 ZNF200 AC099681.3 ENSG00000231841 COL6A4P1 NSMCE3 FCF1 LOC124904686
SMPD4 BTD MRPL12 PAX8-AS1 SAMHD1 CCND3 CCDC83 NPM3 OPN3 ZNF433-AS1 C7 ZBTB10 GNMT ENSG00000243014 RPE65 TEAD1 ENSG00000175779 FGD4 ENSG00000253937 CARD14 TRIM36 MRS2 LYRM2 WDR45B ADH5P2
RAB11B-AS1 SLC27A2 AC087893.2 LINC01830 TMED7-TICAM2 ENSG00000275827 NDUFB1 ZFP30 AC009558.1 ENSG00000280131 LOC124907725 LINC00207 ESS2 AICDA AP001020.1 AC008067.1 MRFAP1 PLPP2 UNC5CL ENSG00000239924 UNC5B-AS1 YTHDF3 CLDN23 MIR4742 AC136628.1
RXYLT1 AC093639.1 CHD1 ENSG00000279569 RUFY2 TESPA1 SAP30BP ENSG00000213160 ENSG00000255342 DSCR10 PDXDC2P AC005920.2 BAG5 AC114808.2 AC005828.4 ENSG00000100101 ENSG00000259221 ENSG00000227121 UNC79 AC104036.1 ZBTB22 ZDHHC20 ASCL2 TH SIRPB2
CCNK HYAL1 WDHD1 KCTD13 ENSG00000225675 ENSG00000267756 FNIP1 LOC100129527 HAUS5 MRPL47 AC007491.1 HSPA12B TDRD12 SNORA71D ENSG00000225259 RPS10P6 CDKL2 SLC38A2-AS1 ENSG00000225446 BHLHE22-AS1 ENSG00000213761 DENND3-AS1 EXO1 LOC101929460 DUOX2
ENSG00000233836 AC024451.4 RAB5C LCMT2 LOC124900414 SYPL1P2 ARL5B CTSW AL512625.2 AL139407.1 C9orf163 CDH15 TRAV36DV7 ENSG00000271418 FAM21EP UBE2L5 AC069120.1 ENSG00000271456 LINC02730 SNORD42B LOC105370489 PRKDC PCP2 SEH1L MIR583
NME3 RPL23AP12 RNU6-374P ZNF397 MIR6738 ENSG00000225531 AAAS MSL3 ENSG00000260031 LINC00665 FAM186A ENSG00000233492 BECN2 AC106791.2 RPS14 ENSG00000268750 ENSG00000268975 AL354984.1 ANO6 ENSG00000257404 MOG CRLF3 AC097532.2 LAPTM4A SLC22A20P
LUARIS RGS2 CEP68 ENSG00000235058 AF124730.1 SESTD1 LNCEGFL7OS MMUT SPAG4 RN7SL120P RNU6-442P TMEM248 KCTD20 LLPH-DT LOC101926964 AC093585.1 ENSG00000280247 AC243829.2 RN7SL851P AC022929.1 GJB1 AL161938.1 AIG1P1 RAB33A LOC105375878
ARL2 TTC21B TMEM91 KCNIP1 LGR4-AS1 BRD3OS TCEAL1 ENSG00000249579 ZNF185 KIF19 AC025271.4 ENSG00000283155 MIR4294 IFT140 CENPM OR10W1 PARD6B DSN1 AC004053.1 LDB3 ENSG00000270808 NDST1 ENSG00000272896 MIR93 RPSAP36
SULT1A1 TPH2 ENSG00000248978 GSTM3 ENSG00000261429 AC100830.2 CLDN14-AS1 AC103925.1 LRIG2 ENSG00000279633 HRH2 AC006026.3 MIR128-1 LSMEM1 FAM228B ENSG00000226804 RTCA AC004870.4 LRRC3B LINC02846 TAAR8 SLC24A5 GOLGA8A UXT ENSG00000264662
HSDL2 TLE2 PAIP2B VLDLR ZNF593OS ZNF143-AS1 TSPYL5 XTBD1P3 FAM3D CPEB1 ENSG00000261514 CSNK1E RFXAP ASTN2 ANP32E RUSC1 DNMT3A ENSG00000237453 SLC39A11 RPL37P5 DTHD1 MBD6 ENSG00000268133 AC005746.1 SSC5D
ENSG00000228146 SERTAD4 CYLD ENSG00000265099 ENSG00000224441 PMF1 OVGP1 UBE2Q2P13 RTN3 AP001412.1 RPS2P20 RNF8 CCDC112 MTMR4 ENSG00000269547 ENSG00000283201 LINC01704 SNAPC4 KIAA0586 PRKCB FOSL2 SLC22A25 ENSG00000279900 AC073842.1 TMEM127
SSR3 CCDC186 KRT18P57 TIE1 GGACT SLC33A1 BUD23 SUMO2P13 PRMT8 MTCO1P17 AC079203.2 GPC2 AC073651.1 FIBIN MIR4538 ENSG00000253049 ENSG00000180189 ENSG00000227644 ZNF891 LGALS2 OPN4 AC114550.2 ENSG00000252839 LOC124900199 AC010997.3
LY6K RHOBTB3 C8orf48 KRT8P12 ENSG00000257875 ENSG00000217718 TPI1P2 MTCH2P1 OPA3 RNU6-344P LRRC46 AP2S1 ENSG00000213172 ENSG00000249515 BMP10 ENSG00000279113 HAL AC104506.1 MAP3K6 MOCS3 ENSG00000234340 ENSG00000279045 ENSG00000279815 DNHD1 CAMK2G
LINC02617 ENSG00000250900 RNU4ATAC9P RNVU1-24 TLR1 MB AC113346.1 LRP1B LOC101927588 AC009522.1 RPL23AP20 IL15RA SIGIRR SLC16A5 KRTAP10-8 LOC105379388 RNU6-268P ENSG00000273596 LOC124900553 IL23R DBNDD1 RAD51-AS1 LDLRAD4-AS1 PCNX1 ENSG00000227163
LOC124900376 ENSG00000269038 TMEM185A MFAP5 CASP3 MIR502 ENSG00000273299 SLC7A7 AC010634.1 ZNF687-AS1 TSNAX-DISC1 AC093620.1 LOC124900450 ARL2BP ENSG00000234476 FOXL1 ENSG00000278234 ARHGEF7-AS2 SPX CD5L MARCHF2 AC023034.2 KIRREL1 PLD3 OR5M9
AC138932.5 FBXL5 PACRGL AF279873.3 ARRDC3-AS1 SNORD99 ENSG00000180385 ENSG00000230216 MIR7845 AL161937.1 RDM1P5 ZNF536 ENSG00000241143 ZDHHC1 TMEM266 CARD6 LINC00907 AF131215.2 MGAM2 RBM19 C2orf15 ENSG00000223749 ENSG00000235015 RGMB-AS1 WASHC5-AS1
SNORD54 GOPC ENSG00000270558 ENSG00000257520 ORMDL1 PGM3 ENSG00000177822 SAFB2 MRPS10 CASP8 IGHV1-18 ZNF644 SNORA31B RN7SL670P WDR24 TRBV7-3 AC092171.4 GRK2 ZNF576 AL133551.1 ANKRD39 SFTA1P C1RL-AS1 COPZ2 ENSG00000271177
ENSG00000217159 KLHL8 TAGLN3 ENY2 CLMN SNORD114-5 PRPS1P1 AP003059.2 RNU6-280P AC079174.1 FGF12 ENPP7P9 TXNDC8 AC106782.5 AC005845.1 CLUH PPP1R17 DPPA3P9 HABP4 NNAT ZNF34 DCBLD2 ASAP2 TENT5C-DT ENSG00000244717
IGHV5-78 ENSG00000245468 AC012462.2 IGKJ1 NCK1 SNUPN ZBED11 CYRIA EEF1E1 RNU4ATAC16P ENSG00000272663 HOTAIR XKR6 FKBP14 THBD HAND2 LINC00687 RN7SL40P ENSG00000280537 DDAH1 YIPF5 ZSWIM2 VSIG1 ENSG00000250529 ENSG00000243494
ENSG00000214908 AC008897.3 ENSG00000151327 LOC105372430 ENSG00000228683 AC006566.1 SMIM31 EMG1 EPHX1 PXDNL PRRG4 CATSPERZ IKZF3 ENSG00000237460 METTL21EP RPS25 ENSG00000227417 MIR181B1 HTATSF1 MTCO3P24 ENSG00000269514 ENSG00000170919 GFOD3P IFT70A ASH1L-AS1
H2BC3 ZC3H12B SDHAP3 MRPS9-AS1 ANKRD45 FDXR LOC105375610 TMEM207 ZFP64 ENSG00000219149 SLC1A2-AS2 HOGA1 AL390962.1 SNORA70B SCNN1D AC009097.4 AC108463.2 LINC00934 RNA5SP162 RNA5SP49 IQCF3 RPA2 ENSG00000267146 UBQLN4 RGR
TTTY13 KTN1-AS1 SLIT2-IT1 RBMXL1 KDM6B ENSG00000279694 ENSG00000267150 PLXNC1-AS1 ENSG00000272869 CCR8 TMEM263-DT MICAL1 CHD8 MIR3659HG TAF6L KIFC2 CCDC14 PLCB3 NOB1 ESYT3 RNU6-615P RN7SL168P AC020910.5 MIR491 TSPO
SMG1P3 ENSG00000280163 ENSG00000279139 NR2C1 AC022726.1 MED7 NOC2LP1 SFTPC FUS EFEMP2 TUBA4A ENSG00000280320 MIEF2 OR13Z3P MIR6870 LOC100128939 ZNF461 ANAPC5 RPL23AP22 KPLCE RNU6-474P ARPIN-AP3S2 GNRH2 PARP16 RBM26-AS1
ITGA2-AS1 GNLY ANKMY1 ENSG00000253172 NANOS1 GOLGA8B RASAL2 FOXN2 CASQ1 OR13C5 AC113189.1 PRSS42P TANAR IGHG1 AC079801.1 LARS1 PPP1CB ENSG00000272692 FAM78A CELSR1 ENSG00000246448 ENSG00000232090 CX3CR1 SIPA1L1 NIFKP3
ZSCAN25 MIR553 ENSG00000211678 TSPAN14 TRAJ12 RAB2B CA6 ENSG00000198454 ACTBP14 PRKRA DRC2 EIF4G1 MAJIN PAICS ENSG00000251604 AL121944.1 RPL18P11 ENSG00000237590 AP001107.5 AC000403.1 TOMM20P3 AC091965.4 GARIN1B KIF16B GSTO2
FAM168B NOL6 OR51Q1 MAGEL2 AC006146.1 GPX1 WT1-AS SEC23IP FRMD1 ENSG00000222439 ENSG00000254554 SHCBP1L SLC16A3 ENSG00000223473 AL136368.1 NAALAD2 RBM15 DDX3Y TRIM9 ENSG00000225169 NBPF14 ENSG00000272693 LRRC20 CHIT1 CCDC102B
SRPK2 C16orf95-DT SFRP1 LINC01716 CHRDL1 PELI1 SKIC8 AC091563.1 RGS9 KRT6C AP001189.4 TNRC6C AL050331.2 AC104982.2 BMP4 ENSG00000256500 MEAF6 MAGEA1 AL162724.1 RNU6-328P ENSG00000223475 DNAAF4 CMA1 YRDC COL20A1
EDDM13 CDK2AP1 ZFTA ATP5PBP8 FBN1-DT KIF2A DLEU2 ACSF3 EFNB1 ENSG00000260404 TUG1 AL009181.1 ENSG00000231703 AL391863.2 MTCO2P6 MRPS7 PIK3R4 RPS3 CNIH1 LARP7 MIR6747 ENSG00000271099 RN7SL178P PARP11 WDR1
OR51A8P GNA15-DT MELTF-AS1 HEXB MTFP1 AC105935.1 BRD1 EXOSC10 LINC01551 LARP1 POLR3K MIR4328 CHTF8 AL162430.2 TLE1-DT HTN3 IL36R AC012668.2 PLEKHA2 NTAN1 ATP6V1B1-AS1 TSEN2 KCTD8 AC007546.1 ENSG00000227034
ENSG00000270069 AC093334.1 NAA16 C1orf174 AL049612.1 MIR5694 KIF5C ENSG00000272508 AC007950.1 ENSG00000249943 TRGJP EYS ENSG00000214772 SOX8 ENSG00000119812 ARB2A AL450267.1 ENSG00000223691 AC015849.4 COL22A1 AC091053.1 RPL32P3 AKNA FAM32A ENSG00000250940
AP001107.6 CIB4 TARS2 ENSG00000273623 UROD RNA5SP428 TTLL9 CEMP1 E2F1 ENSG00000273571 BCAP31 AC090506.1 LINC03002 AL096701.3 HCG11 ENSG00000259098 FAM88B MVB12B ENSG00000270987 A1BG LCT-AS1 PYGL ENSG00000249689 NUBP2 LIPA
CD69 AP006623.1 PYURF AP001972.4 DIS3L-AS1 ENSG00000228247 MIR3199-2 CREBL2 SH2D1B LNCARSR LINC02242 YWHAQP7 KANK3 LINC01513 CLK3 EMC7 ENSG00000283679 SLC7A9 RBM15-AS1 RN7SKP192 MIR4300 ARL5AP3 ENSG00000176043 ENSG00000271698 ENSG00000225787
ENSG00000257723 OLFML1 S100A16 MOB2 C7orf25 KLK3 NLGN2 ENSG00000233825 LINC00365 LDLRAD1 MTND5P11 RNF19A IL12B ENSG00000255471 ENSG00000280385 MTDH LOC124900262 LINC00917 ENSG00000223803 RN7SL258P MGP Z95114.4 ENSG00000213016 ST8SIA6-AS1 ENSG00000214659
TOMM22 IL31 AL160413.1 RNU6-1069P AC137630.4 DOCK8 HISLA OR2F2 MYBPC1 AC092807.1 CYP4F8 ADSS2 AL117378.2 LOC105376429 RPL7AP78 PARG ENPP7P8 TARS1 ENSG00000182257 PRSS55 MIR1470 ETFDH AC017006.1 ADAM32 LNPEP
AC009087.1 CDK7 ANXA9 AL590787.1 PCDHA4 IFNGR2 RBM26 RNU4-86P LINC00520 DHRS3 ENSG00000279305 RPEL1 ZNF449 KIFBP AC106795.2 AL683887.1 ENSG00000280778 HTRA4 ENSG00000258301 MIR5195 OR7E25P MIR3973 ENSG00000279306 ENSG00000144455 OR2U1P
ENSG00000279430 CA10 NENFP3 CDKN1B PTPRN CRYBB2P1 LOC645266 ENSG00000226355 RPL26P32 MSANTD3 POP7 RSKR DALRD3 ZMYM6 RBAK-RBAKDN MC3R FAM204A MILR1 ENSG00000234871 ZNF140 DRAM2 KLRD1 CCPG1 UBAC2-AS1 ENSG00000242242
AARD ADAMTS9-AS1 SLC6A4 CADM1 AC026369.2 AMACR GRIA1 PMCHL1 CMPK2 AC005703.1 IGHE RNF220 ENSG00000223631 GASK1A SEPTIN14 ENSG00000254893 RPL34P18 PTAFR ZNF765 RNU6-651P MORC2 WDR37 TUBB8P1 FTO GAPDHP36
SLC17A9 PLEKHO1 ZNF793 C1orf141 ENSG00000235449 H2AZ2 RAB25 AC090510.3 TNKS2 STK38 CDH13 PER2 VPS53 DEFB114 KPNA5 TEX2 LOC124900380 LRRFIP1 HERPUD1 LINC01523 C9orf153 GATA6-AS1 GIT2 ABCA9 TRAV18
HNRNPKP1 AC073896.5 DDHD2 LRRTM4-AS1 GIMAP4 AC048344.4 RHPN2 KHDC4 PDXK SPACA3 AC073326.1 MRPL16 NUP62 COA5 PRKD1 GAPDHP51 SNORA7A ENSG00000272710 RNA5SP211 CRISPLD1 AC079866.2 PNPLA8 ZBTB9 ENSG00000251609 C1orf105
ZNF416 TRMT61B DHRS7B MZT2B LYPLA1 CA11 KIAA1191 ENSG00000253520 ENSG00000261793 HCP5 RNA5SP116 AF129408.1 ENSG00000238262 CYP26A1 SORBS3 ARHGAP44-AS1 GTF3C2 MXD3 CD93 FASN TPST1 ERBB2 MMP15 UBL4A LOC105373696
ZP1 TMEM72 AL139099.1 LOC124903257 ENSG00000258503 FAIM2 TDRKH PGLS TMEM225B AC106052.1 HCN4 AC026979.3 LINC00940 ECE1-AS1 ENSG00000267149 ZDHHC21 ENSG00000280280 ENSG00000214145 LINC01399 RNA5SP434 AC023051.1 ENSG00000280717 LINC01671 MKNK2 AMIGO2
FBXW7-AS1 ENSG00000275198 MSRB3 ENSG00000279265 AC061709.2 PHYHIPL IL19 ENSG00000229182 EXOSC9 CAPN9-AS1 ENSG00000225870 ENSG00000241146 PSMD7-DT LINC02193 ADGRL3 HEMK1 ENSG00000257998 F2RL1 FICD ARHGAP31-AS1 AC022001.2 RNVU1-21 IL18R1 MIR6781 AL157392.3
AL139124.1 PRKAG2 SLC25A26 SPRTN SMARCA1 ADAM1B MKRN3 OR5D3 KCNA5 RMDN2 P4HA3-AS1 EVI5L SCAMP5 MT-ND5 YAP1 TRIM47 SS18L2 RNU7-19P AC060234.3 H3P31 ENSG00000237138 RPS20 CXCL16 ENSG00000253483 PSME1
SYPL1 KAT6A MIR1302-7 SRSF3 ATP9A ENSG00000220804 BABAM2-AS2 MIR4308 LRRC37A AL451007.2 DICER1-AS1 CD300LD-AS1 FBXW12 ZFYVE27 RNF138 SLA GFPT2 ZFP2 SH2D2A RNU6-677P KCNS1 ADAM7 ENSG00000279099 FGGY SMIM19
ENSG00000255432 LOC100421782 APOL3 HMGN1P23 ENSG00000185638 AL390774.2 DDX59 ARSD TUBB4BP1 ENSG00000214976 MIR6802 SNORD93 LINC01144 RPS13P8 VLDLR-AS1 FENDRR AC128709.3 CIITA DAGLA ENSG00000255369 SH3TC2-DT CSMD2-AS1 VPS37B SMASR Z98259.1
RNU6-592P ENSG00000248275 ENSG00000259843 ENSG00000176882 AC087664.1 UBE2V2P1 KPNB1 LOC100967223 HOXA-AS3 EED AC111170.1 VSIG8 PIERCE2 AIF1L LOC100422418 ENSG00000248587 TDRD3 COA8 SYCE3 SNX10 ENSG00000239408 HMGXB4 TUFT1 ENSG00000283485 AC022898.2
LINC02833 SNHG31 RFX1 MIR4513 ATP13A4 SNHG19 RNA5SP391 PIWIL4 AC012363.2 USP48 IGHM GRAMD2A ENSG00000251296 EMC6 SNX32 ENSG00000239828 PIK3CA LOC100287808 ENSG00000248807 PTTG3P CHRNA7 USP12 AP003550.1 ENSG00000277553 RNFT1
TBC1D22A CLYBL-AS2 ENSG00000279957 KLRF1 SLC44A1 CCDC127 AC063976.1 MPHOSPH8 ENSG00000244619 EIF2S2 LINC00664 OXCT2P1 ENSG00000229204 FANCL AL162400.1 PC USP14 LMO4 CLDN12 ENSG00000260624 CFB ENSG00000231922 MCTS2 AC015813.4 THAP11
ENSG00000242150 OGFR TGFB2-OT1 EFCAB10 GSTA12P AL583722.1 RPL34 NSD3 AL158211.3 RHBDF2 LINC01252 ENSG00000266943 SPON2 LOC124900444 WARS2-AS1 NDST3 ENSG00000199975 SH2D4A EIF3FP3 PDCD6 ENSG00000225216 ENSG00000253801 R3HDM4 ALK PFKL
AC241644.2 EPDR1 TTR PIF1 MIR4638 LIPF ENSG00000235888 CRY1 FBXW9 ENSG00000259827 ENSG00000242527 NLRP6 CCM2 OSCAR TEX41 SH3BP1 ENSG00000223519 ZNF101 AC010406.1 WDR3 MRM2 CST12P RN7SL680P ENSG00000225642 RNA5SP228
CNTFR-AS1 LRIT3 ENSG00000277108 LINC00613 ENSG00000251309 WDR87 AC005383.1 SNX33 ZBTB34 CBY2 CXXC5 PAIP2 ZMYND10 ENSG00000241416 ZCCHC14 CIMIP2B FABP6 AGR2 OSCP1 SLC25A1 MRPL20-AS1 LINC01229 MPP1 AL138831.1 IER3IP1
ENSG00000226840 QDPR CKAP2-DT DCTN6-DT PSMC5 ABHD17B SNORD110 MRPS18C PPFIA1P1 ZNF367 PROB1 RRM1 PRMT3 TRAF3IP3 ERGIC1 OPA1 AL356130.1 SLCO5A1-AS1 NUTF2P5 AP005264.1 CSN1S1 YAP1-DT ENSG00000186047 REXO4 AC093152.1
RNU1-140P ENSG00000244743 ERN2 L3HYPDH TIMM17A RDH10-AS1 MIR107 GTF2I STK26 HNRNPA0 C19orf25 ENSG00000280128 STAP1 SLIT2 LOC105378305 PFN4 CACNA2D3 SLC25A37 TRMT5 FAM66B SMDT1 TRBV5-6 ENSG00000256098 MX1 AC211433.2
MIR548XHG ENSG00000267147 RRS1 OXGR1 TRIM6 SEC31A ENSG00000255443 ZNF256 RPL31P42 AC024610.2 CASTOR3P TUBE1 ENSG00000236811 ENSG00000270008 SRRT RFT1 ENSG00000255539 RNU6ATAC38P POFUT2 ENSG00000240063 FLNC FBRSL1 MVK CD274 GCC2
ALG14 LOC105376060 ENSG00000278217 PDIA3 ENTPD8 MAN2B2 TAF1D IHH PSMG2 AC068987.2 LINC00642 RPSAP15 UVSSA CHP1 ENSG00000229167 FARSA-AS1 NFKBIZ KANK1 MIR600HG KCNB1 MAP1A ENSG00000278424 COX11 PAX5 CSHL1
ENSG00000255585 AC022007.1 CYB5R4 MED20 LINC02593 ENSG00000254131 ENSG00000276718 TMEM234 OBI1 C1orf50 LITATS1 FOXP2 AL117336.1 ENSG00000214826 MTCO1P7 AC118755.2 MYBBP1A ENSG00000239944 RN7SKP252 PMPCA AL160286.2 ENSG00000237784 AKR7A3 CHSY1 ENSG00000231346
FLYWCH1 ENSG00000226005 LOC101927948 SHARPIN RPIA P2RX7 SMCO3 NPEPPSP1 PTPN1 ENSG00000248475 AC008735.2 PRRX1 MIR4458HG ARPC2 RIT1 MIR17HG ENSG00000230026 LOC100130137 ATP5MJ RNU4-90P ENSG00000235926 MIR548H2 ENSG00000122043 CISD2 MIB2
ABCB8 TFB2M SYNPO2 TADA1 ENSG00000280166 CHST3 ROR1-AS1 NCOR1P3 AC127024.5 STEAP2-AS1 AC113139.1 AC010328.1 AC091180.4 OCRL KCTD3 TTC14-DT RPS26 ENSG00000235280 AC124290.2 GABRP ENSG00000257288 AKAP7 VPS51P1 RNU6-304P DVL1
AC104564.4 ENSG00000270868 LINC02139 ENSG00000226536 AC097724.1 LINC00229 CHRNA2 PTPRQ ENSG00000280298 CCDC34 ENSG00000271495 TRAJ39 DCLRE1B MEIG1 FAM199X THAP6 ENSG00000215447 ENSG00000279040 BLTP2 GSDMA HMSD MCCC2 ZNF571 CEP15 ENSG00000232480
RAB5B SNORD4A SNCAIP-AS3 ENSG00000268575 B2M FGF12-AS2 NTF4 ENSG00000258485 RBM48 OR6K3 ENSG00000258830 FMO3 MAP3K7 ENSG00000224302 ENSG00000265118 RNU6ATAC14P AP001267.2 AC022098.2 NDUFB1P2 SGIP1 OR8K1 ENSG00000270776 ENSG00000255581 KF459542.1 KIF20B
SCARB2 RBM38 LOC105374308 RNU6-121P ENSG00000280046 PHLDB3 PGAM3P ACADVL ENSG00000256843 AC019185.2 RN7SL333P ZSWIM6 SCGB1D2 ENSG00000259433 CXorf38 ENSG00000179141 RNU6-1110P SACS ADD2 DDB1 GPR27 RAB21 RN7SL117P VDAC2 CPB2
CCDC200 TUBGCP6 ENSG00000244301 ASB16 MGMT ENSG00000238285 MTND4P29 RN7SL353P FDPSP4 SEPTIN7P9 ZNF534 ENSG00000234898 PPEF1 METTL17 OR9Q1 TRAV22 IDE BRINP2 ENSG00000282993 AC078880.4 AC025183.3 RNU4-71P CHIC2 SMIM20 EXT2
LINC00328-2P SYCP2L PRPS1 LOC100420020 LOC105370921 CDC23 TPRN RPS23P2 ARHGEF19 MBOAT7 OR5M8 LHFPL3 ENTPD2 COQ4 POU6F1 ENSG00000214460 IFNAR1 HMGB1 MIR4659B ENSG00000267618 DCLK1 GIGYF2 ENSG00000259171 RPL24P5 ARHGAP19
COX10-DT TXNDC17 NCALD MIR5093 SETBP1-DT RPS15AP16 OAZ2 RNF144A CERCAM LOC101928782 ENSG00000250343 DOCK10 UBE2K DUSP6 PPP4R4 ENSG00000267583 IL18RAP ENSG00000224418 MINPP1 PSKH2 ENSG00000241932 ENSG00000259060 ENSG00000275905 SMC4 AC009163.7
MIDEAS WRN AP000697.1 BBOF1 ENSG00000261595 EXOSC1 MIR1231 HAUS3 STX12 RAD21L1 TSPAN10 C2orf72 AC018685.2 ARHGAP11B-DT ENSG00000204365 IGSF8 AP001922.6 TNFRSF14 RN7SL672P AC020917.2 LINC00102 CCDC82 LRP4-AS1 MAB21L2 SHE
KLF6 ENSG00000242140 MIR200CHG IGFBP2 DNAJB8-AS1 TCP11L2 NUP205 SYVN1 EGF SPPL2B AL121892.1 CFAP418-AS1 SIX1 CFLAR-AS1 AL137003.2 MYT1L PIGA PTGER2 PDZPH1P LOC100420534 PROX1 SART3 RNU7-99P STX8 HACD2
USP18 LYZL2 FANCD2OS AC090617.3 ANKH FAM24B RNU6-969P ENSG00000237417 PLCD3 SOFU1 MTND2P21 WDPCP METTL25 FFAR2 SLC5A3 AADACP1 COG8 SMIM35 ENSG00000236056 DRD2 NOXA1 LINC01443 DYNC1I2 ASS1 AC090559.2
VIM ENSG00000271443 EML3 ACRBP KCNE1 LOC124904332 ZFY CASC2 LINC02783 ZNF787 STRAP CCDC42 PRDX2 TRIM52 SUSD4 SERPIND1 SACK1D SEC11A ENSG00000230155 C12orf74 MIR4536-1 C11orf86 MIR4269 COL8A2 ENSG00000283064
VRTN RNU6-1102P SGSM3 AL359636.1 ZNF233 ENSG00000256379 ENSG00000235944 ENSG00000230910 AC002310.2 ENSG00000258446 AGXT2 IFNA6 NR1I2 CLEC3A KANSL3 LINC00307 ABCC2 DEDD2 OR51N1P RPL7P39 AC117498.1 NAPSA MTCL1 MED30 NCBP2L
HIPK4 SRP68 LINC01611 AL161729.2 ZNF217 TTC17 DFFB LIMK1 PTMA SNX22 AKR7L SPRR2C ENSG00000232963 GOT1 VRK2 ANGPTL4 AC108449.3 KIF9 AC112219.2 CADM2 EVA1CP1 WBP11 ABTB2 WFDC10B SVIL-AS1
SEPTIN9 ARSD-AS1 AL118522.1 RD3 LOC124900245 ATP6V0D1-DT SP2 AL121906.2 NKAP SHISA3 PSMD1 ENSG00000254286 PARN RPL32P24 IGLV5-45 RPL31 SLC10A5 ENSG00000229560 SMC2 ENSG00000258256 LINC02774 NAA15 MIR377 LPCAT2 SLC35B4
AL359233.1 ENSG00000252011 ENSG00000279319 ENSG00000140650 LINC01871 KRT18P6 FSD2 ENSG00000243664 CCDC25 TRPC1 BX322234.2 FAM89A AL049840.5 AC073321.1 AADACL2 BST2 LMF1-AS1 AC004771.3 GALNT5 MT1F AC013451.2 HSD17B3 EFHD2 PARP2 DTWD1
AC090587.2 ENSG00000220949 ENSG00000229717 ARPC5 RNA5SP18 VEZF1 SLC9A7 SLC29A4 ENSG00000205361 VAV1 ENSG00000259641 CTBP2P7 QTGAL TEFM TRAT1 TNFRSF6B ENSG00000253105 SCML2 C1S ENSG00000225914 ENSG00000280356 RAB13 MYO3A MT-TG ENSG00000250562
LMNB1 7SK PARM1 BCL2L2-PABPN1 FDPS ZBTB24 UPB1 AC096920.1 LOC100128674 SLC7A6OS AC004830.2 LOC124906142 ENSG00000228709 DIO1 ATP1B2 NF2 ENSG00000283355 BMP1 AC104662.2 TRAF4 CYBRD1 LOC124900299 AL138831.2 SCN1A NID1
MIR22HG RWDD3 LRRIQ4 GRIN3B CCT3 LRRC61 RAC3 C12orf75 AC010273.3 ENSG00000255627 APOBEC3B ENSG00000223558 LINC02912 LNX1-AS1 MIR4663 TIMM29 PPFIA2 MS4A14 COXFA4L3 OR7E14P DAB1 ENSG00000259669 HSD3B2 CDK5R2 OTULINL
FUT5 RMND5B MIR328 ENSG00000226510 OGG1 ENSG00000271857 MRPL39 DPYSL4 FAM131B ZAR1L MMP7 RPL38 PPHLN1 C14orf132 AC006480.2 SLC30A9 CDC42BPA AL139035.1 AC002310.4 ZNF8 ENSG00000228504 COX16 ENSG00000224295 IFT52 ZNF569
AL353593.1 SBDSP1 TADA3 CCNYL2 HGD AL512488.1 ANKRD17 SH2D3C IL7R AC091493.1 ENSG00000249773 KLHL4 LINC01849 DELE1 AL583856.2 SRSF4 TBL1Y ZNF649 LINC02739 ENSG00000229616 FLII AC005154.3 RN7SL201P PSMD13 AC135048.3
RGL3 LINC02990 AL121901.1 SENP6 BIN1 ITLN2 LIPE C3 OLFM4 ENSG00000228352 AL121672.1 GGA2 MIR3202-2 PALS2 SLIRP RNA5SP78 CCT4P2 AC138956.2 AC095057.2 LINC01485 NFIC DND1 PEPD CAMK4 AP5Z1
GLRA3 UBE3B AL445493.3 AC097372.1 SIRPA GAD1 UBAP1 TRPM7 XAB2 STC2 ZNF799 CDC50A OR4K3 MIR4674 RNU4ATAC2P MED9 BICRA-AS2 RPS15AP22 EEF2KMT FOS ENSG00000228839 DEFB132 AC008840.1 ENSG00000227179 AC011897.1
CXXC1 ENSG00000259595 AL355483.1 ARHGEF11 AC006270.1 TRAM1 SNHG3 REEP6 CHGA AL355312.2 AC023200.1 AC026495.1 GZMOP CDCA3 FUCA2 RN7SL727P PRPF19 RPL23A H1-0 MT1E HCG18 TMEFF1 AL031985.3 ENSG00000253111 RN7SKP239
CACUL1 OR5K4 TEMN3-AS1 DPPA4 PDE6A IRS1 ENSG00000279593 RNA5SP189 AL035427.1 SMNDC1 MIR3187 OR51C4P SLC23A1 SUDS3 RUVBL1 NPRL3 RMP64 ENSG00000251967 PPP1R13B-DT KGD4 EIF4B GPHRA CSE1L PANK1-AS1 MYL12-AS1
SMIM21 AC007342.1 SNORD111 GINS1 SMKR1 ENSG00000254884 RPSAP4 ENSG00000220139 METTL13 ENSG00000236797 TMEM31 NUCB2 LINC02955 ENSG00000236017 ENSG00000280035 MEDAG CLDN8 ANKS1A HNRNPKP2 ELSPBP1 ENSG00000220506 TUBG2 MEF2C RPL36A AL355497.2
CLPP AC127522.1 C5orf63 ENSG00000273352 ENSG00000249378 AL512408.1 ENSG00000223508 SIN3B P2RY10 ENSG00000274717 PTGES2 SMAD4 AC084357.2 ZNF382 AC008760.2 MRGPRG-AS1 UQCRFS1 CEP55 GRAMD1B RNA5SP206 SERPINE1 ENTPD4 GNAQ ENSG00000255073 CRACDL
USP27X-DT LINC02530 SLC9C1 LOC107985688 ZDHHC13 MUC13 RNA5SP86 AL121790.2 ENSG00000228782 LRRC49 SPI1 VDAC1P9 CSNK2A1 REST ENSG00000196383 CHEK2 PRPF40A AL133481.1 ENSG00000267446 CYB5R1 ZNF691-DT ENSG00000239967 KBTBD12 KCNK9 ENSG00000283430
AL365356.1 LINC02624 RARG ACYP1 CBX7 SARNP TXNDC15 ENSG00000250048 ASPA CYB5R2 EHD4 ENSG00000270708 RPL37P17 RNPEPL1 MTND3P13 SPATA12 ENSG00000257664 MEGF6 GPATCH1 GARIN4 PRKAA1 EPHA4 TNS2 LCMT1 AC242426.2
SOX17 LOC100420801 LIPJ RPL39P28 QTRT1 GIPC1 RUMY2 ENSG00000279063 BMP8A HOOK3 AL136164.1 NNT TP53RK ENSG00000280351 AGPAT2 ENSG00000274414 ENSG00000231027 FAM13C SART1 GMNN PLPPR2 ENSG00000260281 FSHR SRF ENSG00000269737
ARRB1 GALM SMARCD1 ARF3 RASGRP1 PTRHD1 AC103740.2 LOC105372165 ARFIP2 GAB2 GH1 LINC01990 LOC100133252 INHA LINC02720 ENSG00000226133 MEX3C ENSG00000271283 SPATC1L ENSG00000248867 LY6G6D RPL32P27 C4orf46 HSD17B7 IGKV6D-41
AP001269.4 MIR6827 RNU6-880P HES7 AC007036.2 RTEL1-TNFRSF6B ZHX1 AC004917.1 ATG4A INTS2 AL606468.1 MIR4697HG AL359878.1 RFK AC009229.2 LOC105370769 AC018761.2 C6 TP53I3 EIF4E2P1 ENSG00000253413 IMMTP1 RPS19P6 ENSG00000249820 ENSG00000279302
NDUFS8 ESCO2 RPS26P9 CHRM5 PIP4P2 AC007637.1 DHRS4L2 ANGPTL3 CPEB1-AS1 ENSG00000228438 MSMP LOC105375341 LOC105372725 LOC124900422 FRG1HP ENSG00000236333 AL356414.1 TMEM126B AC025259.1 SH2D4B PCGF3 MAK IGHG4 MLXIP RPL7AP17
ENSG00000226396 ENSG00000248751 DSG1-AS1 PRCC AC104564.2 ADGRL1-AS1 XPO5 SPATA13-AS1 MIR5693 CDH2 SLC31A2 DISP1 LIFR CENPI ESYT1 AC007849.1 ENSG00000240163 EPHA2 ENSG00000253997 TNFSF15 RPS27AP12 RNU7-148P BEND7 TMEM14B-DT ENSG00000224888
AUH SRRM2 PPM1A LINC01307 ATP6AP1 UBA1 MAPK6 OGFOD2 ENSG00000251357 BCYRN1 HIST1H3B AL117335.1 TRPV3 ARHGEF38 CCDC17 TNRC6A PDPR TPX2 ZDHHC11B AC008750.4 AC130371.2 SPMIP1 CSTBP1 ENSG00000249738 AKAP6
ACD ENSG00000235072 ENSG00000270598 NKAPP1 ULK1 AL135934.1 LOC124905951 CAPN10 H2AC1 ITIH3 TUBGCP5 POLD1 ENSG00000249798 PAPPA MAPK4 ENSG00000253653 ANKRD50 VAMP7 HTR2A SNRPF HECW1 ENSG00000245526 AL121760.1 LINC02615 ENSG00000227465
HOMER1 EHF EIF4A2 MIR3649 DENRP4 MTMR7 AC245140.2 ZBTB49 SCARNA18B ATXN2L FOXK2 DYM TNP2 LINC02650 COX5BP2 TPK1 AC090241.3 CYP2A7 LINC02614 PKNOX2-AS1 ENSG00000270705 EFCAB14 CD38 TSPAN31 SNTG2
MSLN AC231533.1 PIGT ENSG00000279849 PCSK1 ENSG00000273398 RNU6-662P MIR6746 ENSG00000229766 TUBB2A RABEPK AC069234.1 NECAP2 GATA3 LRRTM3 LINC01044 HOXD3 AC008871.1 S100A8 TRBV9 ENSG00000259285 HSPB2 ALG1L10P MIR4255 STRA6
ENSG00000235339 SHQ1 CARMIL1 GTF3C2-AS2 H4C13 PPA2 RN7SL16P PLCD4 PAFAH1B1 RNU6-11P AC069079.1 ENSG00000280554 SLC25A2 MIR4643 ENSG00000250316 FHOD1 MKRN2 LOC102723324 LCORL LOC100507562 ATG3 TEAD3 CTRL ENO1P1 MIR4744
ENSG00000255136 LINC03100 ENSG00000279362 ENSG00000241690 ENSG00000242736 LOXL1 PMAIP1 RNU6-575P AL596223.2 AURKA AC009032.1 AL355140.1 MIR921 RAPGEF3 SNORD33 ENSG00000235522 KIAA1549 MUC5B GRIN1 HADHA ENSG00000266445 ENSG00000272556 NXNL2 RN7SL38P POMT2
